Structure: P10.papa
Species: Caenorhabditis elegans
Database: WormBase anatomy annotations
Description: post-embryonic cell of pedigree P10.papa
Identifier: WBbt:0007220
Parent terms: is a post-embryonic cell; is a hyp7 precursor cell

Genes expressed here (1):
- mab-5 (Homeobox protein mab-5): WBPaper00001798
